Gene set: HCC827
Species: Homo sapiens
Database: Harmonizome dataset DepMap CRISPR Gene Dependency
Link: https://depmap.org/portal/cell_line/ACH-000012
Set type: cell line
Association: gene-cell line associations by sensitivity of cell line to gene knockdown
Measurement: relative cell proliferation

Genes (332):
BAALC, ADTRP, SUMF2, DNAAF11, CALM1, HMGA2, CCDC159, CYRIB, FAM193A, SACK1H, ITGA5, LRRC57, GPR84, PPM1F, ZNF385A, PEX2, PEX14, ABCD3, ESRP1, STK35, RRAS, P2RY11, EDRF1, FKBP9, CD46,
RASAL2, B4GALNT1, TLCD3A, CORO1C, ING2, DUSP10, FOXD4L5, ZNF679, PEX10, POC5, C2CD3, AMOTL2, FUS, CDK8, LRRTM2, ANAPC7, SPAG17, MCTS1, CEP41, TOR4A, CAPNS1, JSRP1, CEP120, USF2, IL6R,
HMGXB3, ACOX1, SLC50A1, GNL1, KANK2, FITM2, USF1, RBBP7, PEX12, NKIRAS2, PLEC, HSPB9, TSPAN31, HSD17B4, MARCHF6, PHF23, SLC30A3, PEX26, RAB40C, NUPR2, ZNF727, MTCH2, CACNA2D2, ZBTB44, KLHDC8B,
HERC2, SHB, PICALM, TSPYL6, SEPTIN14, EPN2, NRIP1, GTPBP8, RALGAPB, PEX5, FCHO2, PMEL, ACSL4, SCRN2, RMDN3, CLN6, PEX6, ZNF622, VENTX, RAD23B, CCR7, KRT31, ATXN2L, AURKC, ARHGAP12,
CYB5R4, FBXL8, GDAP1, USP15, POTEM, CXCR6, PEX19, MAP4K4, RDH8, DSTN, MLEC, ZCCHC7, PEX3, CNOT4, HEATR6, SPTBN1, TMEM170B, COQ7, NRDC, RAP2B, MRPL13, ZNF680, PSRC1, ARL10, ANKRD17,
TENT4B, ODF1, FHL5, TOR3A, RTN4, ADCY7, STAT3, CNOT7, NONO, CPPED1, MGAT3, KHDC4, WDR4, WWC1, OXSM, OLFM2, KCNA2, SRGAP1, ENDOG, ATP1B2, NPHS1, PPP1R26, OR1M1, THAP7, BCAP31,
SZT2, LIPT2, GSDMC, TOGARAM1, UBE2G2, NCOR1, RAD52, VPS36, BTBD17, OC90, LEO1, DUSP23, ZBTB20, UACA, RPRD2, PEX13, RAB3D, KRT33B, MT1G, DNAJC19, CLDN12, EXOC7, NOSIP, INAFM1, COL8A2,
LIN54, ADAT2, DHX35, DOCK6, MOV10, ZWILCH, PLCG2, CNOT11, RASIP1, PSMB10, SLFNL1, LRRC45, MAGEE2, ANKRD24, CSKMT, RPRML, TNFRSF10A, CPNE7, MIGA2, MGLL, NBEAL2, GOT1, SPRING1, PEAK3, ZFP1,
OS9, DUSP12, CTDSPL2, ESRRA, PPIP5K1, ARHGAP21, SCP2, ZFYVE9, COX16, HPDL, MYO9B, ZNF135, ABL2, ASPHD2, POU5F1, NDUFS6, ANAPC13, PEX1, SIRPD, ZNF556, BRAP, ABHD14B, PLEKHF2, FA2H, GABRP,
SVIL, TLNRD1, P3H1, HNF1B, RALGAPA2, IRAK1, RHBDD3, POC1A, CXorf58, RNF212B, MLX, KDM4A, TFB1M, DBNDD2, CFAP45, FOXE3, IL6ST, MARCHF2, HSP90AB1, GLIS2, ZC3H4, TENT5B, WBP4, FRA10AC1, IER3,
B4GALNT4, NEURL4, KIRREL2, DYNLT5, MBD3L1, RELCH, SYT11, KNCN, CD151, LEMD2, SUCLG1, GOLGA6L6, CEP85, MRPL2, ALDH5A1, MYL6, ALX3, GON4L, IGSF9, OR5L2, CD48, TMPO, NCOA4, GRID2IP, BSG,
FOXRED1, GPR62, LAMA2, CCDC137, LCK, RNF40, PLA2G12B, MECR, ARMC5, TMEM41B, USP1, CREB3L3, MPP2, FGR, MED25, XRRA1, CETN2, SREBF1, PPP2R2A, ETV3L, DMRTA2, MOSPD3, MATR3, EPHA2, UAP1,
SYNPO, MRPL11, FMNL1, WAPL, MIMS1, LATS1, MRPS15, RTRAF, DNAJC21, USH1G, TRAP1, FAM174C, ACAD9, PPP6C, HARS2, DDA1, NARS2, SPTAN1, MEX3A, PRR23B, MRPS33, FRY, RIOK3, GFAP, VPS13A,
CHD8, LOC391003, SEMA4A, CLTA, CEACAM8, CCDC17, PPP4R3A
